Glaucoma_Retina_GSE3554
Homo sapiens, Harmonizome dataset GEO Signatures of Differentially Expressed Genes for Diseases

Study: GSE3554
Link: http://www.ncbi.nlm.nih.gov/geo/query/acc.cgi?acc=GSE3554
Set type: disease perturbation
Association: gene-disease associations by differential expression of gene following disease perturbation
Measurement: gene expression by microarray

Increased expression (300):
PGPEP1L, CXCL10, PLIN4, RAP1A, LRRN4, MEOX2, FAT2, HASPIN, DLX4, SORBS1, SLC25A18, EMX2, MRO, DMRT1, TMPRSS11F, TRIM10, CLPB, LDAH, SLPI, BPIFC, TNFSF4, SMO, FAM111A, PLA2G4F, MVP,
TAF7L, SERPINB2, OR8A1, SLC26A1, CDH26, BMP10, DKK2, CDHR3, EPHX3, IER2, ARMH2, SPINK1, FSIP1, HLA-DRB5, CCT8L2, ADH7, HOXB5, GAS2L1, LTF, GPR143, PLIN5, CAPSL, DMP1, ITIH4, BATF,
GJB3, PNMA5, KIF6, FCAMR, RGS14, CHRNE, MORC1, SELL, UGT2A3, GPX5, NPR1, WNT10B, IQGAP3, KLK10, RASGEF1C, AGXT2, KRTAP3-3, RAB20, P2RY10, LHX8, PDCD1LG2, FCN1, MORN5, ADGRF1, DTX1,
CDKN3, A4GNT, ISG20, SFTPB, ADGRE5, PRSS45P, EREG, MMP8, ITIH2, PRDM14, IL20RA, A4GALT, APOC4, SPOCK3, CYP2C9, REG3G, SNAI1, C1QTNF3, S100A3, CEL, ARCN1, GBX1, SCN4A, OSBPL10, EFCAB6,
ZGLP1, ADAM32, MMP1, RASAL2, F2RL3, MLKL, NLRP14, PUDP, SSTR5, CFHR1, CXCL3, ADAM20, SLC22A24, RSPO4, LMX1B, TNNT3, HSD3B2, HPD, SOX13, EPS8L1, TCL1A, CPEB2, ASB17, IFNG, SLC9A2,
VWCE, COLEC10, LAG3, ENAM, RPS16, F13B, GATA3, ERN2, STEAP2, UPF2, SPIB, DBX1, SETD3, GSC, CSF3, POU1F1, SLC5A8, OR4C3, PRR15L, CDX4, MAGEB16, DDI1, EGR2, BPIFA1, B2M,
SHPK, SPZ1, CFAP119, GALNTL5, ZFP42, G6PC1, BTF3, HOXB7, SLC6A4, GATA5, C1QTNF2, DPPA2, FAIM, SPATA25, CYP1A1, MOB4, PRSS27, OXSR1, ECM2, CST9L, BPIFB3, KIFC1, CIMIP5, ASB14, P2RY1,
OBSCN, POLE, ART4, FUT1, IL1A, CLRN3, CLEC3B, C6orf15, SMAD6, F8, BDKRB1, RBM15B, PBLD, OASL, GARIN2, LSM10, CST5, PKD2L1, C5, CCDC70, LIF, CLEC4D, SUMO1, TP53INP1, AGR3,
FAM124B, NPAS4, ESRP2, MYOC, PRSS16, CCHCR1, KNG1, FCHO1, KCNQ1, BARD1, SLC2A9, PPL, BOLL, MATN1, MBL2, PHLDA2, RGS1, RUNX1T1, ESCO2, PNRC2, SLC12A8, TPRG1, CTDSP2, HOXC4, CSNK1A1,
GATA1, IL12RB1, ZNF423, NOTUM, GTSE1, MAT1A, MPEG1, FAM167B, ANXA13, CSF2RB, TMPRSS6, LAMA3, GNA14, CHRD, ELOVL3, HTR1F, SPAM1, LRMDA, GKN2, CDHR5, NUMA1, AGPAT2, PSCA, VANGL2, AFMID,
SHROOM1, KIF17, GPR151, TXNDC8, ZBTB37, HLA-A, AFM, GPR63, MLIP, FABP2, GCNT7, PAX5, ETS1, RLF, HSPA12B, BRIP1, SERPINB11, SERPINB4, ABCA12, ANPEP, UTF1, CYP2F1, LARGE2, PDE8A, GCNT2,
UBE2B, SLC35E2B, RBM44, GPR17, TRPM8, LIPN, GDF9, NEUROG3, LIN28B, SMAD1, SNORC, DDX3X, EOGT, GUCY1A2, ZNF668, USP48, LRRIQ4, STEAP3, CD300C, SMAP1, MFSD11, ZDHHC1, GAD2, GPBP1L1, IL5

Decreased expression (300):
ACTRT1, CSN2, GLRA3, DPY19L2, CTRC, SLC10A6, CES4A, DEPDC1, DCTD, ATF7IP2, MSL2, SH3GL1, LRTM1, ZYG11A, ZFP92, CLEC4C, PPP1R3F, FAM81B, SARDH, SYT12, TUBD1, ART1, TAX1BP1, CMTM2, PSORS1C2,
NSMCE3, PLAU, AGPAT3, NLRP12, CWH43, ME3, OTULINL, PMS1, TMEM53, SLFN12L, PROM1, RGS10, HAS2, PHOX2B, CDC123, CYP4F12, SLAMF9, CTSF, ANK1, DOCK8, SPACA3, LIPC, CDCA7, UCKL1, JCAD,
SOST, ERAL1, BID, PLXND1, PIK3CD, GAS6, SERINC2, KLHDC8A, EIF3H, CCT8, BTBD9, RNASE6, HNRNPL, HMGN1, KCNK15, MRPS2, GOT2, NUP42, HCRTR1, ASB12, FOSL1, GNAQ, TDRD5, SELPLG, DHX32,
ATP6V1B1, KRAS, CTTNBP2NL, OSGEPL1, NPY5R, OR13J1, NUP98, LOC646862, NIF3L1, OSGIN2, UBL4B, PCSK2, RIOK3, GJA4, SEZ6, CLSTN1, UNC13D, XPOT, PDX1, RHO, ETV2, ARL14, RNF113A, EIF2AK3, COX19,
OS9, ATP6V1C2, RPS6KA4, NUDT17, TCHP, NARS1, ANKRD34B, TSN, TTC8, PLPP4, IL24, PTAR1, KRT18, TEX14, RBP4, SUMO3, ORAI2, EPC1, PORCN, MCL1, FOXQ1, KCNJ3, APOL2, ISLR2, MYL12A,
PHKA1, GGH, UBE2J2, HOXA9, PARD6G, GDF3, REM2, PTGES2, MSL3, TMEM186, UBIAD1, TMEM121B, RUNDC3B, NR1I2, S100G, HBZ, MEP1A, CAMTA2, MZT2A, HABP2, FAM3B, ISCU, PLXNB3, DLG4, KCNJ8,
PSMC5, VPS13D, PSMC2, ABCD2, TREH, DMRTA1, METTL3, RWDD1, ASCC1, OXSM, CYB5D1, RPN2, ATP11C, ARL10, ELAC2, ABCD3, ROM1, NPC2, TRMT61A, ISCA1, INHBC, ACTN4, LAX1, LIMD2, PCDH10,
OXNAD1, ZDHHC3, PPP1R3A, GHR, TLX3, RPL10A, PTRH2, LRRC40, ZNF2, C6orf62, NCLN, HEPACAM, ZNF512B, UNC50, PDE6B, MRPL13, CAGE1, TXNRD3, UBE2Z, MDN1, IRS2, TEX261, PHKG2, MPRIP, MIA2,
TSPAN3, TYW5, SH3TC2, GOLT1A, STIP1, RPL3, DUOXA2, PRPSAP2, KRTDAP, CISH, MPP4, GPR26, KIN, CCL20, TMEFF1, DCDC2, TXN, USE1, RASL11B, SAP30BP, STPG1, ATG7, ICAM4, HES7, TOM1,
CCR1, SRP68, GDAP2, CLDN19, MDP1, PRSS3, MAST1, ADA, MED30, DDB1, ATP5F1A, LARS1, ITGAM, PRSS36, LDOC1, FAM53B, BBS1, VAMP8, NCCRP1, SPMAP2, TRIM14, POLR3A, ASRGL1, RASSF10, IL36R,
TUB, TTYH2, NBEAL2, EPHA6, BBOX1, HELLS, PARK7, SYP, CROCC, SAG, ADAMTS20, IL10, HOPX, LRP4, EPHB2, TMC6, AGPAT5, ADAM21, DPY19L3, CYP2E1, DCC, STOML1, PEX19, XPO7, OVOL2,
AGPS, CCDC112, NEUROG1, CENPN, TXNDC11, APOBEC4, SLC48A1, KIDINS220, SURF1, LHX5, KICS2, ANKRD33B, SEPTIN4, GTF3C3, MISO1, MECR, CITED1, GMFB, AKAP4, WBP4, UNC119, TSC22D3, NCSTN, EFHC1, B3GAT2
